Organism: Caenorhabditis elegans
Source: Gene Ontology annotations
Aspect: molecular function
Evidence codes: IBA biological aspect of ancestor

Genes annotated directly: enables, IBA (6):
- bop-1 (Ribosome biogenesis protein BOP1 homolog)
- lpd-7 (Pescadillo homolog)
- mrpl-11
- rpl-12
- rpl-23
- rplp-0

GO term: large ribosomal subunit rRNA binding
Binding to large ribosomal subunit RNA (LSU rRNA), a constituent of the large ribosomal subunit. In S. cerevisiae, this is the 25S rRNA.
Identifier: GO:0070180
Synonyms: 25S rRNA binding; LSU rRNA binding
Parent terms: is a rRNA binding
